Ganglioside GM3 (d18:0/25:0)
Homo sapiens, Harmonizome dataset HMDB Metabolites of Enzymes

Link: http://www.hmdb.ca/metabolites/HMDB11925
Set type: metabolite
Association: protein-metabolite associations by manual literature curation
Measurement: association by literature curation

Genes (39):
- B3GALT5 (beta-1,3-galactosyltransferase 5)
- B3GNT5 (UDP-GlcNAc:betaGal beta-1,3-N-acetylglucosaminyltransferase 5)
- CD1A (CD1a molecule)
- CD1B (CD1b molecule)
- CD1C (CD1c molecule)
- CD1D (CD1d molecule)
- CD1E (CD1e molecule)
- CPTP (ceramide-1-phosphate transfer protein)
- GBA2 (glucosylceramidase beta 2)
- GBGT1 (globoside alpha-1,3-N-acetylgalactosaminyltransferase 1 (FORS blood group))
- GLTP (glycolipid transfer protein)
- GLTPD2 (glycolipid transfer protein domain containing 2)
- GM2A (ganglioside GM2 activator)
- GPAA1 (glycosylphosphatidylinositol anchor attachment 1)
- LBP (lipopolysaccharide binding protein)
- NPC2 (NPC intracellular cholesterol transporter 2)
- PIGA (phosphatidylinositol glycan anchor biosynthesis class A)
- PIGB (phosphatidylinositol glycan anchor biosynthesis class B)
- PIGC (phosphatidylinositol glycan anchor biosynthesis class C)
- PIGF (phosphatidylinositol glycan anchor biosynthesis class F)
- PIGG (phosphatidylinositol glycan anchor biosynthesis class G (EMM blood group))
- PIGH (phosphatidylinositol glycan anchor biosynthesis class H)
- PIGK (phosphatidylinositol glycan anchor biosynthesis class K)
- PIGL (phosphatidylinositol glycan anchor biosynthesis class L)
- PIGM (phosphatidylinositol glycan anchor biosynthesis class M)
- PIGN (phosphatidylinositol glycan anchor biosynthesis class N)
- PIGO (phosphatidylinositol glycan anchor biosynthesis class O)
- PIGP (phosphatidylinositol glycan anchor biosynthesis class P)
- PIGQ (phosphatidylinositol glycan anchor biosynthesis class Q)
- PIGS (phosphatidylinositol glycan anchor biosynthesis class S)
- PIGT (phosphatidylinositol glycan anchor biosynthesis class T)
- PIGU (phosphatidylinositol glycan anchor biosynthesis class U)
- PIGV (phosphatidylinositol glycan anchor biosynthesis class V)
- PIGW (phosphatidylinositol glycan anchor biosynthesis class W)
- PIGX (phosphatidylinositol glycan anchor biosynthesis class X)
- PIGY (phosphatidylinositol glycan anchor biosynthesis class Y)
- PIGZ (phosphatidylinositol glycan anchor biosynthesis class Z (Gwada blood group))
- PLEKHA8 (pleckstrin homology domain containing A8)
- PLEKHA8P1 (pleckstrin homology domain containing A8 pseudogene 1)
